GO term: regulation of focal adhesion assembly
Species: Caenorhabditis elegans
Database: Gene Ontology annotations
Description: Any process that modulates the frequency, rate or extent of focal adhesion formation, the establishment and maturation of focal adhesions.
Identifier: GO:0051893
Parent terms: is a regulation of cell-matrix adhesion; is a regulation of cell-substrate junction assembly
Regulates: regulates focal adhesion assembly
Aspect: biological process
Evidence codes: IBA biological aspect of ancestor

Genes annotated directly (1):
- lim-8 (PDZ domain-containing protein): involved in, IBA
